Organism: Candida parapsilosis CDC317
Source: Gene Ontology annotations
Aspect: molecular function
Evidence codes: IEA electronic annotation

Genes annotated directly (1):
- CPAR2_704360 (GFA family protein): enables, IEA

Further genes annotated to more specific terms (1):
CPAR2_105990

GO term: carbon-sulfur lyase activity
Catalysis of the elimination of hydrogen sulfide or substituted H2S.
Identifier: GO:0016846
Synonyms: carbon-sulphur lyase activity
Parent terms: is a lyase activity
Child terms with annotated genes: hercynylcysteine sulfoxide lyase activity (ergothioneine-forming) (1)
